UBE2W (Homo sapiens): relations recorded in MSigDB transcription factor motif sets

UBE2W has its expression controlled by EGR2; EGR3; FOXO4; GATA1; OR5I1; PAX4; REPIN1; RFX1; SREBF1; YY1.